Organism: Mus musculus
Source: miEAA, GO Annotations indirect mature

microRNAs (19):
mmu-miR-324-3p, mmu-miR-3093-5p, mmu-miR-223-3p, mmu-miR-29c-3p, mmu-miR-17-5p, mmu-miR-26a-5p, mmu-miR-758-3p, mmu-miR-29b-3p, mmu-miR-190a-5p, mmu-miR-29a-3p, mmu-miR-340-5p, mmu-miR-5101, mmu-miR-19b-3p, mmu-miR-297a-5p, mmu-miR-1958, mmu-miR-3102-3p, mmu-miR-9-5p, mmu-miR-301b-3p, mmu-miR-203-3p

microRNA set: receptor-mediated endocytosis of virus by host cell (GO:0019065)
